# actin filament bundle organization

Organism: Xenopus laevis
Source: Gene Ontology annotations
Aspect: biological process
Evidence codes: IEA electronic annotation

A process that results in the assembly, arrangement of constituent parts, or disassembly of an actin filament bundle.

Genes annotated directly: acts upstream of or within, IEA (4):
rflna.L, rflna.S, rflnb.L, rflnb.S

Further genes annotated to more specific terms (12):
- fam171a1.L (family with sequence similarity 171 member A1 L homeolog)
- pls1.S (plastin 1 S homeolog)
- pls3.L (plastin 3 L homeolog)
- pls1.L (plastin 1 L homeolog)
- fscn1.S (fascin actin-bundling protein 1 S homeolog)
- fscn1.L (fascin actin-bundling protein 1 L homeolog)
- lcp1.L (lymphocyte cytosolic protein 1 (L-plastin) L homeolog)
- cul3.S (cullin 3 S homeolog)
- lcp1.S (lymphocyte cytosolic protein 1 (L-plastin) S homeolog)
- tnfaip1.L (TNF alpha induced protein 1 L homeolog)
- phactr1.S (phosphatase and actin regulator 1 S homeolog)
- cul3.L (cullin 3 L homeolog)

Identifier: GO:0061572
Parent terms: is a actin filament organization
Child terms with annotated genes: actin filament bundle assembly (12)
